# single thymine insertion binding

Organism: Macaca mulatta
Source: Gene Ontology annotations
Aspect: molecular function
Evidence codes: IEA electronic annotation

Binding to a double-stranded DNA region containing a single thymine insertion or a deletion that results in an unpaired thymine.

Genes annotated directly (2):
- MSH2 (mutS homolog 2): contributes to, IEA
- MSH6 (mutS homolog 6): contributes to, IEA

Identifier: GO:0032143
Parent terms: is a single base insertion or deletion binding
